Organism: Homo sapiens
Source: miEAA, GO Annotations indirect mature

microRNAs (25):
- hsa-let-7b-5p
- hsa-miR-130b-3p
- hsa-miR-149-5p
- hsa-miR-16-5p
- hsa-miR-183-5p
- hsa-miR-19b-3p
- hsa-miR-204-5p
- hsa-miR-211-5p
- hsa-miR-3162-3p
- hsa-miR-342-3p
- hsa-miR-4287
- hsa-miR-4469
- hsa-miR-452-5p
- hsa-miR-4676-3p
- hsa-miR-4685-3p
- hsa-miR-4693-5p
- hsa-miR-4713-5p
- hsa-miR-484
- hsa-miR-587
- hsa-miR-629-3p
- hsa-miR-6832-3p
- hsa-miR-6867-3p
- hsa-miR-7113-3p
- hsa-miR-892c-3p
- hsa-miR-93-5p

microRNA set: histidyl-tRNA aminoacylation (GO:0006427)
